# Speckled corneal dystrophy

Organism: Homo sapiens
Source: Human Phenotype Ontology gene annotations

Genes with this phenotype in their diseases (1):
- PIKFYVE (phosphoinositide kinase, FYVE-type zinc finger containing): fleck corneal dystrophy (OMIM:121850)

Identifier: HP:0007962
Parent terms: is a Corneal dystrophy
